Transcription factor: ZNF775 (zinc finger protein 775)
Species: Homo sapiens
Database: ChEA3 tissue library, all tissues
Content: genes co-expressed with the factor in samples of this tissue

Co-expressed genes (300):
H3P36, CACNG8, GTPBP3, RP11-130L8.3, AC007347.1, DLGAP4, RPS15AP38, CLCA3P, MLN, DALRD3, RPL17P25, MAP6, AC007365.4, NACAD, RP11-325O24.5, TRAPPC4, POU2F2, FGF23, CTC-479C5.11, FAM156A, GNG5B, AC090945.1, RP11-107F6.4, PPDPF, ZSCAN18,
SLC26A10P, IPO7P1, DIPK1B, MIIP, PRAF2, NPIPA3, NOP53, BBC3, RPS9, CTD-2218G20.1, SOX3, PKIG, CSK, CHTF18, ANO8, ZNF853, DCAF15, IGHVII-30-43, RACK1, PGAP6, MSRB2, AP000641.1, RPL36AP39, PUM2, EVL,
LZTR1, ZNF302, ZNF212, GMFB, MAP2K2, DTX3, GLCCI1, H3P12, PEAK1, ZNF219, LENG9, PTDSS2, SF3A2, REPIN1, AL132640.1, RP11-561O4.1, GPSM1, RP11-174N3.4, JPH4, SIX5, RP11-478C6.4, PTPN23, PI4KAP2, MZT2B, CARMIL2,
RP11-744K17.3, RP5-890O15.3, CLK2, TMEM129, RPS15, IGF2BP2, TCF3, ARVCF, OR7E125P, EMC6, NME4, CTXN1, PIN1, LUZP6, IRF3, CSNK1G2, RPL17P41, AKAP17A, HSPA4, PARD3B, RP11-8P13.1, EEF1A1P41, AC008914.1, PCBP1, RBM10,
STK3, METTL3, LEMD2, RPL7P9, RPS15AP3, PAGR1, RPL10A, OBSL1, RAB11B, WASHC3, RPL17, EHMT2, RP11-286H14.4, C1orf122, ARMCX7P, SCX, ANGPTL6, RPSA, DDX23, RPL26, LRIG1, FIMP1, CDC34, RPL13, RP11-347C12.1,
CTC-512J12.7, CTDNEP1, FOXO1, TMEM259, RP1-52D1.1, RPS15AP11, FCHO1, RP11-283C24.2, RP11-330H6.5, SMARCA4, RPLP2, FAAP20, RP11-974F13.1, RPS15A, RP11-328L11.1, PTOV1, KDM4B, LHPP, RASAL3, STK40, RNF44, H1-10, WBP1, STK39, PABPC3,
POLRMT, SOX2, PRDM16, H3P6, SOX12, RPS15AP1, DENND6B, EEFSEC, ZBTB6, MIDN, STRN4, TIPIN, RPS2, SEPHS1P6, HSPE1P2, ZNF316, DNPEP, CCDC74A, TDRD7, WASH6P, RP11-296O14.1, GJD2, RCOR2, PEA15, KAT2A,
RPL13AP, DENND1C, AC096649.1, ABCA7, PRXL2B, SSBP4, RPL5P11, SHISA5, RPL28, RPS3AP42, SAP25, SH2B2, SEPTIN9, ARHGAP4, NKAIN4, MPND, PRR12, RPS2P35, PPP6R1, SNRNP70, RPS10, ZNF787, REC8, XPA, MTA1,
TMC6, LMF2, FAM171A2, TMEM160, FSCN1, RPL18, GDI1, EFNA3, AC079150.2, TLE5, ENPP7P2, TRABD, RPS11, MLLT1, SF1, RPL13A, SYNGAP1, SIGIRR, RPL7AP30, PEX16, NPIPP1, UBALD2, KLHL22, PTMAP2, AC004019.10,
CNIH2, AC069154.4, LFNG, SGSM2, NELFB, ZNF580, AP000344.4, SNRPA, MAB21L3, IMPDH1, BTBD2, RND2, FAM229A, TBC1D10C, SHISA8, CD37, CAPN10, SLC38A10, RAVER1, KMT5C, TBKBP1, REXO1, RPS3AP49, ZNF428, ATP6V0C,
RNF126, CTB-50L17.10, RP11-195C7.2, CTD-3066C23.1, PRMT7, ATP5MC2, NOL3, CCDC106, RPSAP12, NICOL1, ZNF692, ARHGEF1, RPS18, RING1, CACNB3, FDPSP5, HES4, RASA3, RPL12P17, PATZ1, LRCH4, MED25, TIMM44, POU3F3, EEF1GP4,
DAZAP1, FAM117A, ECI1, ARHGAP45, LYLDT1, DBNDD1, UBE2D2, SIN3B, ASIC1, RP11-235D19.2, STK32C, ABHD17A, TCP10L, CD81, PCED1A, ZFTRAF1, RP11-244J10.1, RPL23AP47, MAP2K7, PLEKHO1, RP1-89D4.1, LONP1, GRK2, RP11-231C14.4, PLA2G4B
